# SH3 domain binding

Organism: Gallus gallus
Source: Gene Ontology annotations
Aspect: molecular function
Evidence codes: EXP inferred from experiment; IDA direct assay; IEA electronic annotation

Binding to a SH3 domain (Src homology 3) of a protein, small protein modules containing approximately 50 amino acid residues found in a great variety of intracellular or membrane-associated proteins.

Genes annotated directly (3):
- TRPV4 (transient receptor potential cation channel subfamily V member 4): enables, EXP PMID:30244966; EXP (has input PACSIN3; has input PACSIN2; has input PACSIN1) PMID:30244966
- STAM2 (signal transducing adaptor molecule 2): enables, IDA PMID:9694904
- AFAP1 (actin filament associated protein 1): enables, IDA PMID:15485829

Genes annotated directly: enables, IEA (35):
A0A8V0XW03, ADAM9, AFAP1L2, CBL, CD2AP, CD3E, CRK, CYBA, DAB2IP, DENND1A, DRD4, ELMO1, EVL, FMN1, GPX1, GRB2, HIP1R, KHDRBS1, LANCL1, MYPN, NCF1C, NOXA1, OSTF1, PLSCR1, PTPN12,
PTPN22, PTPN6, REPS1, RUFY1, RUFY2, SGIP1, SH3BP5, UVRAG, WASF2, WIPF1

Identifier: GO:0017124
Parent terms: is a protein domain specific binding
